Organism: Rattus norvegicus
Source: Rat Genome Database Pathway Ontology annotations
Evidence codes: ISO sequence orthology

Genes annotated directly (33):
- Dctn2 (dynactin subunit 2): ISO PMID:15473859
- Fez1 (fasciculation and elongation protein zeta 1): ISO PMID:25612908
- Capza1 (capping actin protein of muscle Z-line subunit alpha 1): ISO PMID:15473859
- Dctn3 (dynactin subunit 3): ISO PMID:15473859
- Snph (syntaphilin): ISO PMID:25612908
- Dynlt3 (dynein light chain Tctex-type 3): ISO PMID:21936784
- Dync1li2 (dynein, cytoplasmic 1 light intermediate chain 2): ISO PMID:21936784
- Actb (actin, beta): ISO PMID:15473859
- Ranbp2 (RAN binding protein 2): ISO PMID:25612908
- Dctn6 (dynactin subunit 6): ISO PMID:15473859
- Dctn5 (dynactin subunit 5): ISO PMID:15473859
- Dync1h1 (dynein cytoplasmic 1 heavy chain 1): ISO PMID:21936784; ISO PMID:25612908
- Dync1i1 (dynein cytoplasmic 1 intermediate chain 1): ISO PMID:21936784
- Actr10 (actin related protein 10): ISO PMID:15473859
- Dctn1 (dynactin subunit 1): ISO PMID:15473859; ISO PMID:25612908
- Actr1a (actin related protein 1A): ISO PMID:15473859
- Dync1i2 (dynein cytoplasmic 1 intermediate chain 2): ISO PMID:21936784
- Rhot1 (ras homolog family member T1): ISO PMID:25612908
- Kif5a (kinesin family member 5A): ISO PMID:25612908
- Dynlt1 (dynein light chain Tctex-type 1): ISO PMID:21936784
- Kif5b (kinesin family member 5B): ISO PMID:25612908
- Dynlrb1 (dynein light chain roadblock-type 1): ISO PMID:21936784
- Trak1 (trafficking kinesin protein 1): ISO PMID:25612908
- Dynll1 (dynein light chain LC8-type 1): ISO PMID:21936784
- Dynlrb2 (dynein light chain roadblock-type 2): ISO PMID:21936784
- Kif5c (kinesin family member 5C): ISO PMID:25612908
- Dctn4 (dynactin subunit 4): ISO PMID:15473859
- Sybu (syntabulin): ISO PMID:25612908
- Kif1b (kinesin family member 1B): ISO PMID:25612908
- Trak2 (trafficking kinesin protein 2): ISO PMID:25612908
- Dync1li1 (dynein cytoplasmic 1 light intermediate chain 1): ISO PMID:21936784
- Dynll2 (dynein light chain LC8-type 2): ISO PMID:21936784
- Rhot2 (ras homolog family member T2): ISO PMID:25612908

Pathway: mitochondria transport pathway
The transport of mitochondria to sites of high energy demand, such as neurons and cardiomyocytes. Mitochondrial distribution at synaptic terminals and active growth cones is crucial for the proper function of neurons. Impaired transport and other aspects of mitochondrial dysfunction are involved in the pathology of major neurodegenerative disorders.
Identifier: PW:0002061
Parent terms: is a transport pathway; part of mitochondria dynamics pathway
